ornithine carbamoyltransferase deficiency
Homo sapiens, GenCC gene-disease validity submissions

Identifier: MONDO:0010703

Genes (1):
- OTC (ornithine transcarbamylase): definitive (x-linked, ClinGen) PMID:2035531 PMID:7702100; strong (x-linked, Labcorp Genetics (formerly Invitae)) PMID:311250 PMID:3162766; definitive (x-linked, Laboratory for Molecular Medicine); supportive (x-linked, Orphanet) PMID:24006547; 3 more
